Phenotype: abnormal olfactory lobe morphology
Species: Mus musculus
Database: Mouse Genome Informatics, Mammalian Phenotype annotations of single-gene genotypes
Description: any structural anomaly in the lobe in the anterior part of each cerebral hemisphere that is responsible for olfactory functions
Identifier: MP:0009944
Parent terms: is a abnormal telencephalon morphology
Child terms with annotated genes: abnormal olfactory bulb morphology (136); abnormal olfactory cortex morphology (15); abnormal accessory olfactory bulb morphology (5)

Genes whose perturbation gives this phenotype (3):
- lgl (legless): lgl/lgl PMID:3406741
- Shank3 (SH3 and multiple ankyrin repeat domains 3): Shank3<tm2.2Yhj>/Shank3<tm2.2Yhj> PMID:27161151
- Chd7 (chromodomain helicase DNA binding protein 7): Chd7<Coa1>/Chd7<+> PMID:22658483

Further genes annotated to more specific terms (149):
Adcy3, Adh7, Agtpbp1, Agtr2, Apc2, Arb2a, Arx, Atp11a, Atp1a2, B9d2, Bbs5, Casp3, cb, Ccdc39, Ccdc88a, Cckar, Cdk5, Cdk5r1, Cdk5rap2, Chmp1a, Chtop, Cit, Clp1, Cnga2, Cnga3,
Crtac1, Csk, Ctnnb1, Cul3, Dab1, Dcx, Dhx35, Dlx2, Dlx5, Dmrta2, Dscam, Ebf2, Ebf3, Efna2, Egfr, Emx2, Fezf1, Fgf8, Foxg1, Foxj1, Fyn, Gli3, Gm2a, Gng8, Gucy2d,
H13, Hcn4, Hesx1, Htt, Hydin, Id2, Igf1, Kat6b, Kif14, Kifbp, Kirrel2, Kirrel3, Klf7, Lhx2, Lrp2, Lrp8, Map1b, Map3k12, Matcap1, Mecp2, Morc2a, Naglu, Ncam1, Ncam2, Ncoa6,
Ndst1, Ndufs4, Nek1, Nmnat2, Nosip, Npc1, Npy1r, Npy2r, Nr2e1, Olfm1, Olig1, Olig3, Omp, Or10a4, Or51e2, Or55b10, Or8a1b, Otx2, Pafah1b1, Pax6, Pcdha, Pdzd8, Pgap1, Phgdh, Pink1,
Plxnb2, Pou3f1, Prnp, Prok2, Prokr2, Psph, Pten, Ptprs, Rala, Ranbp1, Reln, Robo1, Robo2, Rora, Rpgrip1l, Rpl38, Rtp1, Sall1, Sema3a, Sema7a, Setd5, Sh2d3c, Sh3pxd2a, Shh, Ski,
Sox1, Sox10, Sox11, Svbp, Tbr1, Tdo2, Tfap2e, Top2b, Traf6, Trio, Trp53bp2, Trpc2, Tshz1, Ttc21b, Tubb2b, Vac14, Vax1, Vmn1r49, Wdfy3, Wdr11, Zeb1, Zfp423, Zfp503, Zic2
